# nuclear ubiquitin ligase complex (GO:0000152)

Organism: Caenorhabditis elegans
Source: WormEnrichr library GO Cellular Component AutoRIF Predicted zscore
Set type: genes predicted for the term from their co-expression with genes already linked to it

Genes (200):
act-2, air-1, ani-1, apr-1, ari-1.4, asd-1, B0205.1, B0205.9, bath-41, bath-42, brc-1, brf-1, bub-3, C01G5.5, C02B10.4, C08F8.3, C41D11.3, C49F5.6, C50B6.3, capg-2, ccep-97, cdc-25.1, cdc-5L, cdk-1, cdl-1,
ced-2, ced-4, ced-9, cfp-1, chk-1, cks-1, cpna-3, cpsf-4, csb-1, ctf-4, cyb-1, cyb-2.1, cyb-2.2, cyk-4, cyy-1, D2030.8, daf-18, dnj-23, dnsn-1, dpff-1, dpl-1, drsh-1, dscc-1, dsh-2, dut-1,
dvc-1, efl-1, ekl-5, ensa-1, ergo-1, evl-18, F07H5.10, F10E9.3, F14D7.2, F14H3.5, F23D12.2, F26A1.1, F26F4.5, F26G5.1, F31B9.3, F41G3.6, F48A11.4, F54D10.5, F56F11.4, fsn-1, fzy-1, gfl-1, gld-3, gln-6, gon-14,
gon-4, grp-1, haps-1, hcp-6, hel-1, hrpf-2, hsr-9, htz-1, icp-1, ifet-1, isw-1, jhdm-1, jmjd-2, K05C4.7, K09E3.7, kle-2, lag-1, lex-1, lin-37, lin-53, lin-54, lin-65, lsd-1, mbtr-1, mcm-10,
mcm-3, mcm-4, mcm-7, meg-1, meg-2, meg-3, meg-4, mei-1, mes-1, mes-4, mex-5, mex-6, mig-5, mip-2, mis-12, mrg-1, mys-1, nasp-2, npp-10, npp-18, npp-19, npp-5, npp-8, nrd-1, nyn-2,
orc-4, otub-4, pal-1, patr-1, pbrm-1, pcmd-1, pcn-1, picc-1, pie-1, pig-1, pigv-1, plk-1, pola-1, pos-1, pph-4.2, pqn-51, prom-1, prp-19, psf-3, puf-6, R05H5.3, rad-51, rae-1, ran-1, rcor-1,
rfc-3, rif-1.1, rnr-1, rpb-3, rtfo-1, scc-1, set-21, set-24, sgo-1, ska-1, sna-2, spat-1, spn-4, ssup-72, sun-1, sup-17, sur-2, sur-6, sut-6, swsn-2.2, swsn-7, T09B9.1, T12G3.6, T19H12.2, T20F5.6,
T24D1.2, tag-266, tba-1, tbp-1, tdpt-1, tost-1, trcs-2, tsp-12, ubc-9, ulp-2, unc-59, ung-1, usp-46, vps-39, W03C9.2, W06B4.1, wdr-5.1, xpo-1, Y106G6H.6, Y119C1A.1, Y50D4C.6, ZC53.1, zen-4, zipt-2.4, ztf-8
